Set: snare binding
Species: Homo sapiens
Database: Harmonizome dataset GO Molecular Function Annotations 2015
Description: Interacting selectively and non-covalently with a SNARE (soluble N-ethylmaleimide-sensitive factor attached protein receptor) protein. (Gene Ontology, GO_0000149)
Link: http://amigo.geneontology.org/amigo/term/GO:0000149
Set type: molecular function

Genes (113):
- SLC6A4 (solute carrier family 6 member 4)
- TXLNA (taxilin alpha)
- SYT17 (synaptotagmin 17)
- TRIM9 (tripartite motif containing 9)
- STX19 (syntaxin 19)
- VPS52 (VPS52 subunit of GARP complex)
- EXOC3L4 (exocyst complex component 3 like 4)
- SNAPIN (SNAP associated protein)
- YKT6 (YKT6 vesicular SNARE protein)
- STX3 (syntaxin 3)
- STX8 (syntaxin 8)
- SNPH (syntaphilin)
- STXBP5L (syntaxin binding protein 5L)
- CPLX3 (complexin 3)
- STX2 (syntaxin 2)
- TMED9 (transmembrane p24 trafficking protein 9)
- EXOC3L2 (exocyst complex component 3 like 2)
- SNAP25 (synaptosome associated protein 25)
- SYTL4 (synaptotagmin like 4)
- STXBP1 (syntaxin binding protein 1)
- DOC2A (double C2 domain alpha)
- SEC22C (SEC22 homolog C, vesicle trafficking protein)
- ABCA1 (ATP binding cassette subfamily A member 1)
- CAPN10 (calpain 10)
- VTI1B (vesicle transport through interaction with t-SNAREs 1B)
- GABARAPL2 (GABA type A receptor associated protein like 2)
- SYT14 (synaptotagmin 14)
- EXOC3L1 (exocyst complex component 3 like 1)
- DAPK1 (death associated protein kinase 1)
- SYTL3 (synaptotagmin like 3)
- VAMP2 (vesicle associated membrane protein 2)
- STX6 (syntaxin 6)
- VAMP4 (vesicle associated membrane protein 4)
- SYT9 (synaptotagmin 9)
- RPH3AL (rabphilin 3A like (without C2 domains))
- TMED10 (transmembrane p24 trafficking protein 10)
- VPS11 (VPS11 core subunit of CORVET and HOPS complexes)
- STX7 (syntaxin 7)
- NSF (N-ethylmaleimide sensitive factor, vesicle fusing ATPase)
- SYBU (syntabulin)
- UNC13A (unc-13 homolog A)
- SYT5 (synaptotagmin 5)
- C2CD4B (C2 calcium dependent domain containing 4B)
- TSNARE1 (t-SNARE domain containing 1)
- STXBP4 (syntaxin binding protein 4)
- SYTL5 (synaptotagmin like 5)
- BLOC1S6 (biogenesis of lysosomal organelles complex 1 subunit 6)
- VAMP3 (vesicle associated membrane protein 3)
- DOC2B (double C2 domain beta)
- NAPB (NSF attachment protein beta)
- SYT16 (synaptotagmin 16)
- RPH3A (rabphilin 3A)
- RAB11A (RAB11A, member RAS oncogene family)
- VPS18 (VPS18 core subunit of CORVET and HOPS complexes)
- STXBP2 (syntaxin binding protein 2)
- TXLNG (taxilin gamma)
- STX17 (syntaxin 17)
- STXBP3 (syntaxin binding protein 3)
- STX1B (syntaxin 1B)
- SYT11 (synaptotagmin 11)
- SNAP23 (synaptosome associated protein 23)
- SYT7 (synaptotagmin 7)
- SYT3 (synaptotagmin 3)
- SYT13 (synaptotagmin 13)
- CPLX4 (complexin 4)
- UVRAG (UV radiation resistance associated)
- SYT8 (synaptotagmin 8)
- STXBP5 (syntaxin binding protein 5)
- TNFAIP2 (TNF alpha induced protein 2)
- STX16 (syntaxin 16)
- SYTL2 (synaptotagmin like 2)
- VAMP7 (vesicle associated membrane protein 7)
- VAMP1 (vesicle associated membrane protein 1)
- SCFD1 (sec1 family domain containing 1)
- CPLX2 (complexin 2)
- STX4 (syntaxin 4)
- VAMP8 (vesicle associated membrane protein 8)
- HECTD3 (HECT domain E3 ubiquitin protein ligase 3)
- SEC22A (SEC22 homolog A, vesicle trafficking protein)
- SYT10 (synaptotagmin 10)
- NAPA (NSF attachment protein alpha)
- STX1A (syntaxin 1A)
- SYT12 (synaptotagmin 12)
- SNAP29 (synaptosome associated protein 29)
- TXLNB (taxilin beta)
- LRRK2 (leucine rich repeat kinase 2)
- RNF40 (ring finger protein 40)
- STX5 (syntaxin 5)
- NAPG (NSF attachment protein gamma)
- STX12 (syntaxin 12)
- SYTL1 (synaptotagmin like 1)
- CACNA1A (calcium voltage-gated channel subunit alpha1 A)
- ABL1 (ABL proto-oncogene 1, non-receptor tyrosine kinase)
- TC2N (tandem C2 domains, nuclear)
- SYT6 (synaptotagmin 6)
- VPS54 (VPS54 subunit of GARP complex)
- CPLX1 (complexin 1)
- EXOC3 (exocyst complex component 3)
- SYT1 (synaptotagmin 1)
- GOSR2 (golgi SNAP receptor complex member 2)
- C2CD4A (C2 calcium dependent domain containing 4A)
- STX10 (syntaxin 10)
- BET1 (Bet1 golgi vesicular membrane trafficking protein)
- GOLGA2 (golgin A2)
- STX11 (syntaxin 11)
- VTI1A (vesicle transport through interaction with t-SNAREs 1A)
- VAMP5 (vesicle associated membrane protein 5)
- SYT4 (synaptotagmin 4)
- SYP (synaptophysin)
- SEC22B (SEC22 homolog B, vesicle trafficking protein)
- SYT2 (synaptotagmin 2)
- SNAP47 (synaptosome associated protein 47)
- PTPN2 (protein tyrosine phosphatase non-receptor type 2)
